TEAD4 human tf ARCHS4 coexpression
Homo sapiens, Enrichr library ARCHS4 TFs Coexp

Set type: genes whose expression correlates most with the named gene across public RNA-seq samples
Resource: http://amp.pharm.mssm.edu/archs4

Genes (299):
ABL1, ACTA1, ACTN2, ACTN3, ADRM1, ADSS1, AEN, AGL, AHCY, AKT1S1, ALPK3, ALYREF, AMPD1, ANKRD2, ANKRD23, APOBEC2, ART1, ASB10, ASB2, ASB5, ATAD3A, ATP2A1, ATP2A2, B4GALT2, BCAR1,
BOP1, C10orf71, C1QBP, CA3, CACNA1S, CACNG1, CAND2, CARM1, CASQ1, CAV3, CBS, CCDC86, CCT3, CCT4, CCT5, CCT7, CDC20, CDC25A, CDCA5, CDK16, CHAF1A, CHERP, CHRND, CKM, CKMT2,
CLUH, COQ8A, CORO6, COX6A2, COX7A1, CSE1L, CSRP3, CTPS1, CYC1, DAG1, DAZL, DCAF6, DDIT4L, DDX54, DESI2, DHRS7C, DUSP13B, DUSP29, DVL1, EIF3B, EIF3C, EIF4G1, EIF5A, ENO3, ENTR1,
EPHB4, ESRRA, ETF1, ETV4, FAM162B, FBP2, FGFR4, FHL3, FITM1, FKBP4, FLII, FLNC, FOXM1, GCN1, GOT2, GRWD1, GTF3C1, GYS1, HDGF, HDLBP, HJV, HMGA1, HNRNPAB, HNRNPF, HNRNPL,
HORMAD1, HOXC10, HSPA9, ICMT, IFRD2, ILRUN, INCENP, IPO4, IPO5, IPO7, ISOC2, JPH1, JPH2, JPT2, KCNJ12, KCNS3, KHSRP, KIF1C, KIF20A, KIFC1, KLHL38, KLHL40, KLHL41, KLRG2, KPNB1,
LARGE2, LBX1, LDB3, LMNB2, LMOD2, LRPPRC, LRRC14B, LRRC20, LRRC39, MACROD1, MAST2, MB, MCM2, MDH2, MFN2, MRPL12, MRPL37, MRPS2, MTHFD1L, MYADML2, MYBBP1A, MYBL2, MYBPC1, MYBPC2, MYF6,
MYH2, MYL1, MYL11, MYL2, MYLK2, MYO18B, MYOD1, MYOG, MYOT, MYOZ1, MYPN, NAA50, NACC1, NELFB, NFE2L1, NME2, NMRK2, NOC2L, NOMO1, NPM3, NR2F6, NRAP, NT5C1A, NUP188, OGDH,
PA2G4, PABPC4, PDLIM3, PEBP4, PERM1, PES1, PGAM2, PGM1, PHB1, PHB2, PHKA1, PKMYT1, PLK1, PLPP7, POLRMT, POU5F1, PPDPFL, PPM1G, PPP1R14B, PRKAG3, PRMT1, PRPF19, PSMD2, PSMD3, PSME3,
PTBP1, PTGES2, PTPA, PYCR1, PYGM, RAD23B, RBM24, RBPMS2, RCC1L, RCC2, RECQL4, RNPEP, RP11-766F14.2, RPL3L, RPL7P3, RPL8, RPSA, RRP9, RTN2, RYR1, SAE1, SCN4A, SCRIB, SENP3, SEPHS1,
SERBP1, SGCA, SH3BGR, SHISA4, SLC1A5, SLC25A10, SLC39A1, SLC4A2, SLN, SMCO1, SMG5, SMPD4, SMPX, SMTNL1, SMTNL2, SMYD1, SNRPB, SNTA1, SPINDOC, SRL, SRM, SSRP1, STAC3, STIP1, STK25,
STYXL2, SYPL2, TCAP, TCOF1, TEAD2, TENT5B, TMEM201, TMEM38A, TMEM52, TMOD4, TNNC1, TNNC2, TNNI1, TNNI2, TNNT1, TNNT3, TOMM40, TPM2, TPX2, TRAF7, TRAP1, TRDN, TRIM28, TRIM54, TRIP10,
TRIP6, TTLL12, TUBB6, TUFM, U2AF2, UBE2S, UBFD1, UCP3, UNC45B, UNG, USP13, USP28, USP5, UTF1, VARS1, VCP, VDAC1, VGLL2, VN1R87P, WDR5, WDR77, YBX3, ZNF768, ZSCAN10
